Organism: Mus musculus
Source: TFLink, small- and large-scale evidence

Targets (3):
Cebpa, Fabp4, Pparg

Transcription factor: Thrap3 (thyroid hormone receptor associated protein 3)
